Organism: Homo sapiens
Source: Probes & Drugs

Targets (5):
- ALDH1A1 (aldehyde dehydrogenase 1 family member A1): biochemical pActivity 4.4
- LMNA (lamin A/C): biochemical pActivity 4.8
- MAPT (microtubule associated protein tau): biochemical pActivity 4.95
- NPC1 (NPC intracellular cholesterol transporter 1): biochemical pActivity 5.25
- RAB9A (RAB9A, member RAS oncogene family): biochemical pActivity 5.4

Compound: PD227455
